Organism: Homo sapiens
Source: ChEA3 tissue library, brain
Content: genes co-expressed with the factor in samples of this tissue

Co-expressed genes (300):
NKX1-2, HMGB3P21, PTCRA, ORM2, CRIPTO, SPINT4, CYP2S1, POU5F1, RP11-576N17.3, PIM2, ZFP42, L1TD1, LIN28A, DNMT3B, ESRP1, H4C6, BNIP3P19, VRTN, NLRP7, EPHA1, TENT5B, RP5-1155K23.4, TNFRSF8, TRIM71, ZSCAN10,
CLDN6, SPINT1, LARGE2, PODXL, NR6A1, KDF1, P2RX1, CSH1, NOS2, UCMA, LSR, AP1M2, RP11-302M6.4, FGF4, ERVV-2, F11R, H2BC10, KRT19P1, SESN3, GRB7, LEFTY1, GPC3, H4C13, MFSD6L, LEFTY2,
KLK12, H3C13, HNRNPCL3, RNASE11, TRIM28, PKDCC, EPCAM, H2BC14, DPPA5, VWDE, CLDN7, E2F4P1, HMGA1, ALPG, THBS4, SLC38A5, RAB19, CDH1, ECEL1P1, RP11-561C5.7, CNN2, CCL1, ARHGEF34P, G3BP1, GET1P1,
KLRG2, SRD5A2, SLC16A1, MTND5P26, H2AC7, KRT19, KRT8P37, H2BC12, CCNG1, DSG2, MMP23A, PERP, H2BC9, IRS4, OVOL1, H3C11, H3C1, OXER1, USP44, GUCY2EP, KRT18, GREB1L, KRT18P10, ARHGEF5, H4C2,
SALL4, RP1-302G2.5, RAX, SMTNL2, C13orf42, LYPLA1, SINHCAF, GJA1, CCR8, CARD11, CTNNB1, ANO9, CTAGE8, SAR1A, H3C6, DLL3, SACK1H, SPMIP9, SKIDA1, NUP205, IGF2BP3, PRG2, H2BC13, GAL, GLULP4,
H2BC17, RPS2P5, ARID3B, FDPSP7, SACK1B, CAPN6, PCSK9, KCNK5, SHISA2, APELA, FEZF1, STK26, ACLY, CDX4, PAMR1, RP11-120I21.3, FZD7, JUP, RP11-568J23.7, GSTP1, AMELY, UGT3A2, STK24P1, DSP, PRR15,
MYCLP1, RP11-313I2.5, KRT8, SLC2A3, ERBB2, ASS1, MDK, RPL31P41, PRKCI, LIN28B, SLC7A5, RP11-277E18.2, H3C10, CTB-95B16.1, NBEAL2, CHRNA1, H4C14, CDH3, DSC2, H2AC1, RSL24D1P6, LAD1, PRDX1, NODAL, PRSS8,
ST14, H3C8, RP11-777B9.5, PTK7, DMKN, SMARCD2, H4C8, SEPHS1, CPZ, UBE2V1P8, ACTB, TJP3, H3C7, CTD-2384B9.1, NMRK2, LMAN1, ACTN3, CXorf65, H2BC8, DEPDC1, TNNT1, KRT8P45, JARID2, TEAD2, MCRIP2P1,
AC009133.22, FBN3, MSANTD2P1, EPHB4, TPM1, NRAS, FGFR4, CNMD, RP4-654H19.2, SLC7A8, PRTG, BNC1, PTBP3, PSORS1C2, NECTIN2, ARL5B, XRCC5, RP11-72H11.1, H2BC18, USP9X, VASP, HNRNPL, SFRP1, KLHDC7A, H2BC5,
RP1-69E11.3, CTAGE4, PFN1, IPO5, RPL7AP57, RP11-164C12.1, CECR2, H3C15, H3C14, H4C16, EIF2S3, ANXA3, H2BC11, SLC16A5, RPS16P9, ALDH3A2, DPPA4, GRHL2, F2RL1, NONO, FLNB, H2BC6, CD24, ZNF217, LAPTM4A,
SPDYE20P, ACER2, RP11-466G12.2, RAB34, PKP3, DESI2, AC007563.4, SEMA6A, IGFBPL1, H4C11, OTX2, SPINT2, EFNA5, RP11-389C8.1, A4GALT, H2BC7, STXBP2, EIF4B, CDC50B, EZR, CBLC, TEX13B, MEX3C, KREMEN2, SSC4D,
XRCC6, TP53I11, GPRC5C, RP11-463C14.1, BCAM, KB-1562D12.3, RP6-24A23.6, GARIN1B, HEATR1, PRKDC, NCAPG, EPS8L2, HAPLN1, VASH2, TPTE2P4, HSPG2, CD2AP, H2BC1, CYBA, LRATD2, CTSV, PGAM1, ITGA9, H4C4, RAB25

Transcription factor: FOXA3 (forkhead box A3)
